AZ-960
Homo sapiens, Probes & Drugs

Targets (4):
- JAK3 (Janus kinase 3): biochemical pActivity 8.05; cellular pActivity 6.46
- JAK2 (Janus kinase 2): inhibitor; biochemical pActivity 9.35; cellular pActivity 7.61
- LIMK1 (LIM domain kinase 1): biochemical pActivity 6.67
- LIMK2 (LIM domain kinase 2): biochemical pActivity 5.44
